# regulation of acetylcholine uptake

Organism: Sus scrofa
Source: Gene Ontology annotations
Aspect: biological process
Evidence codes: IEA electronic annotation

Any process that modulates the frequency, rate or extent of the directed movement of the neurotransmitter acetylcholine into a cell.

Genes annotated directly (1):
- SLC17A8 (solute carrier family 17 member 8): involved in, IEA

Identifier: GO:0051631
Synonyms: regulation of acetylcholine import
Parent terms: is a regulation of amine transport
Regulates: regulates acetylcholine uptake
